Organism: Homo sapiens
Source: Harmonizome dataset HMDB Metabolites of Enzymes
Set type: metabolite
Association: protein-metabolite associations by manual literature curation
Measurement: association by literature curation

Genes (23):
HK2, AK7, HK3, NME2, UCK2, NME4, UCK1, RRM1, NME6, RRM2B, NME5, NME1, UCKL1, NME3, GCK, AK5, AK1, NME7, PKM, PKLR, AK2, RRM2, AK4

Set: dADP
A purine 2'-deoxyribonucleoside 5'-diphosphate having adenine as the nucleobase. (Chemical Entities of Biological Interest Ontology, CHEBI_16174)
Link: http://www.hmdb.ca/metabolites/HMDB01508
